# apigenin

Organism: Homo sapiens
Source: Harmonizome dataset GeneRIF Biological Term Annotations
Set type: biological term
Association: gene-biological term associations from literature-supported statements describing functions of genes
Measurement: association by literature curation

A trihydroxyflavone that is flavone substituted by hydroxy groups at positions 4', 5 and 7. (Chemical Entities of Biological Interest Ontology, CHEBI_18388)

Genes (30):
CDC37, HSP90AA1, MAPK14, MTOR, TP53, TGFB1, BAX, SULT1A1, VIM, SLC2A1, MUC5AC, PRKCD, CYP1A2, HNRNPA2B1, GMNN, UGT1A6, CASP3, VEGFA, BCL2, SLC25A5, CSNK2A1, AXL, CASP8, MMP9, ESR2,
APC, IVL, MMP8, CCND1, CYP1A1
